Gene list: ITGA2
Species: Homo sapiens
Database: Harmonizome dataset Pathway Commons Protein-Protein Interactions
Description: integrin, alpha 2 (CD49B, alpha 2 subunit of VLA-2 receptor). This gene encodes the alpha subunit of a transmembrane receptor for collagens and related proteins. The encoded protein forms a heterodimer with a beta subunit and mediates the adhesion of platelets and other cell types to the extracellular matrix. Loss of the encoded protein is associated with bleeding disorder platelet-type 9. Antibodies against this protein are found in several immune disorders, including neonatal alloimmune thrombocytopenia. This gene is located adjacent to a related alpha subunit gene. Alternative splicing results in multiple transcript variants. [provided by RefSeq, Aug 2012] (NCBI Entrez Gene Database, 3673)
Link: http://www.ncbi.nlm.nih.gov/gene/3673
Set type: interacting protein
Association: protein-protein associations from low-throughput or high-throughput protein-protein interaction data
Measurement: association by data aggregation

Genes (467):
RAB5B, EIF3M, TTPAL, COL1A1, CYC1, PCBP1, ATP2A3, CABLES1, RAB12, PGAM1, CAPZB, PF4V1, G3BP1, GNB2, SFN, PTTG1IP, CNN2, GET4, CAND1, S100A2, ZNF292, COL6A3, MAPRE1, ITGB5, KPNB1,
LAMP1, ANXA1, CS, KCNMA1, CSTA, SACS, ARF4, COBLL1, EEF2, PRSS3, MYL12A, TUBB, MCAM, MYLK3, ANXA2, PDZRN4, TPD52, MOGS, AGA, GRIA3, FABP3, CDCP1, PPBP, HSPD1, PLXNB2,
SRP54, DNM2, CDC42, MMP1, CTNNB1, IGDCC4, MX1, EPCAM, CST4, ABO, MYH14, ATP1B3, KIAA0232, CD46, CD63, PSMD4, SLA2, ITGB1, RTN4, CHAD, ERP29, ITGB3, PDE4B, GSTP1, PTGFRN,
CD81, CALM1, IWS1, APOA2, MUC13, GFAP, RLF, IPO7, CHKB, EPB41L2, RANGAP1, IQGAP1, RAB8A, CYCS, AP2B1, PSMD2, SHARPIN, SLC25A11, PCDH1, ILF3, CALR, TPM3, ANXA3, APOC1, BCAP31,
IQGAP2, VSNL1, HSPH1, AHSG, CCT2, CST3, SLK, SLC25A12, KRT13, ALB, BSG, AP1M1, PRRC1, LRRFIP1, MIF, DICER1, SLC1A5, SLC2A1, VIM, PRDX3, ACTG1, RAB2A, OR3A2, TOMM70, AP2A2,
ITIH1, CHMP4B, PEG3, KIF5B, APMAP, FUBP1, ACTN4, DERL1, FYN, ERGIC1, UQCRC2, ATF2, GABBR1, CD47, PDIA3, HLA-A, ANXA6, AHNAK, WASL, PHACTR4, PRKDC, WASHC2C, UQCRC1, DDOST, RAB2B,
SYNGR2, KRT16, CTTN, ACTN1, APOA1, CROT, COL8A1, MAP4, FLNB, ERO1A, EPB41L1, LDHA, RAB21, THRAP3, ARHGEF10L, COPB1, RAB14, SH3BP5, RACK1, TACSTD2, SEPTIN7, YWHAG, SDCBP, HSP90B1, PPIF,
CSE1L, BPNT1, DGKG, ATP5F1B, SLC9A8, SERPING1, MAGED2, TIMM9, JARID2, HPX, KRT6B, TFRC, ADRA1B, RRAS, ACTA1, S100A10, HADHB, KRT1, TMX1, OAT, PDCD10, EZR, P4HB, GLUD2, CAP1,
MYL4, KLK3, VPS4B, PPIB, F2, MARCKS, OR8D2, RYR2, PLAG1, PFN1, STIP1, FH, CFD, RPRD1B, QTRT2, ITGAV, PHC3, APOA4, ADD1, CAPZA1, CFL1, FN1, ITGA6, FLNA, RAB15,
ALDOA, CCT4, CRB1, HSPE1, KRT6A, VAPA, CSK, TRAPPC3, PALB2, KRT8, KRT14, PKM, PIP, MYL6, SLC7A1, MSN, APOC3, LAMA1, SLC25A13, PLA2G4F, WASHC3, GSN, RAB6A, MYL6B, CFB,
COL1A2, PRDX5, ACADVL, RAC2, DDX39B, AHCY, SRP68, CIB1, PPIA, IMMT, DYNC1LI1, RABIF, DSTN, RESF1, ANXA5, SNX2, NLRC4, PTPN1, HADHA, HK1, RABL6, ANXA11, SPTAN1, NPM1, CACNA1I,
MIA2, SPTBN1, ARHGEF7, RANBP3, DCC, GARIN5B, TAGLN2, CALU, KRT7, CCT3, SETX, SCN5A, IGF2BP2, SPAST, RAB1A, SLC3A2, PHB2, PDIA4, CDC45, GPA33, CDK1, SGO2, LPCAT2, UBC, ARF5,
ATP2A2, TLN2, RAB11A, VDAC3, AMPD3, CAMTA1, KRT18, CLTC, ATM, FSCN1, AKT1, IGHG1, GLS, EEF1D, HSP90AB1, VDAC2, ARF1, F7, PLCB3, CPNE1, DCD, SFXN1, KRT10, NME2P1, VDAC1,
SPATA31A7, SERPINH1, APOC2, S100A11, DDB1, CEP44, PITPNB, AUP1, LAT, ITGB4, AP1B1, LDHB, ARF6, GCN1, HNRNPH1, HP, RSU1, SAMHD1, PRSS1, ATP1A1, STX3, NAA15, IFIT5, PCNA, KRT5,
RALB, CTNNA1, CFH, FCHO2, ST13, PGK1, SHMT2, HSP90AA1, CTNND1, SEPTIN9, OR2T6, DTYMK, GJC2, TMED10, PLEC, SEPTIN2, CNOT1, EXOC6, GRAP2, GRIA1, TCP1, DES, BBC3, GRPEL1, ENO1,
EHD1, SRP14, FLNC, SLC2A3, NCOA3, HSPB1, EIF5A, SSRP1, AP4E1, ITGA3, TPM1, ACTB, UBQLN2, TPI1, AGR2, CLCA2, HLA-B, RANBP2, TPM4, IGKC, APOE, TOMM34, TXNDC5, SORBS3, RAC1,
MDH2, CAMK2G, RAB7A, RHOB, SRP72, CD9, ATP5PO, PTGES2, NPHS1, RHOC, BASP1, SEPTIN11, TRIM28, MYH9, RHOG, MYO1D, TIAM1, CLTA, COLGALT1, OBSL1, SCAF1, TSC22D1, TRAPPC11, NACA, FGA,
SARNP, YWHAB, PCED1B, RDX, ZNF232, AP3S1, FEN1, LRRC57, TTR, SLC2A14, CCT5, CLIC1, EML4, SQOR, DMD, GRIA4, HBA2, KRT9, CANX, LDB3, MYO1A, COPZ1, MYDGF, CDC42BPB, CD44,
GAPDH, MARCKSL1, DLD, KRAS, GET3, YWHAZ, RAB5C, PHB1, WASHC4, RPN1, TTN, AP3D1, GANAB, FHL2, GRIA2, HSPG2, CLDN3
